Organism: Mus musculus
Source: miEAA, GO Annotations indirect mature

microRNAs (22):
mmu-miR-17-5p mmu-miR-344d-3p mmu-miR-149-5p mmu-miR-1912-3p mmu-miR-494-3p mmu-miR-26a-5p mmu-miR-126a-5p mmu-miR-669a-3p mmu-miR-324-3p mmu-miR-669o-3p mmu-miR-425-5p mmu-miR-210-3p mmu-miR-758-3p mmu-miR-20a-5p mmu-miR-30e-5p mmu-miR-490-5p mmu-miR-669a-3-3p mmu-miR-344e-3p mmu-miR-338-3p mmu-miR-106b-5p mmu-miR-19b-3p mmu-miR-410-3p

microRNA set: branching involved in prostate gland morphogenesis (GO:0060442)
